GO term: ornithine metabolic process
Species: Canis lupus familiaris
Database: Gene Ontology annotations
Description: The chemical reactions and pathways involving ornithine, an amino acid only rarely found in proteins, but which is important in living organisms as an intermediate in the reactions of the urea cycle and in arginine biosynthesis.
Identifier: GO:0006591
Synonyms: ornithine metabolism
Parent terms: is a non-proteinogenic amino acid metabolic process
Child terms with annotated genes: L-ornithine biosynthetic process (1); L-ornithine catabolic process (1)
Aspect: biological process
Evidence codes: IEA electronic annotation

Genes annotated directly (1):
- SLC25A2 (solute carrier family 25 member 2): involved in, IEA

Further genes annotated to more specific terms (2):
ALDH18A1, OTC
